Gene set: vpr
Species: Homo sapiens
Database: Harmonizome dataset GeneRIF Biological Term Annotations
Set type: biological term
Association: gene-biological term associations from literature-supported statements describing functions of genes
Measurement: association by literature curation

Genes (63):
UNG, SF3B2, CUL4B, MAPK8, CBX3, HSPB1, NFKB1, GSN, ATR, TP53, FAS, IRF3, JUN, UBA2, CASP3, KARS1, TERT, TRA2A, HIF1A, SMARCA5, VDAC1, KLRK1, DICER1, PPIA, PPP2CB,
KPNA2, IL12B, SLX4, CASP9, SRSF6, CDKN1A, PVR, DCAF1, SP1, PA2G4, SRSF4, XPC, YWHAZ, ULBP2, TRA2B, PPARG, PPARD, DDB1, PDHA1, CUL4A, TNF, NUP42, ULBP3, WEE1, PRKCZ,
CCL5, PPP2R1A, CDC25C, ULBP1, CBX5, NUP153, UBR5, FOXO3, APOBEC3G, BAX, GADD45A, RAD23A, NR2C2
